# TG(16:1(9Z)/18:3(9Z,12Z,15Z)/20:4(8Z,11Z,14Z,17Z))

Organism: Homo sapiens
Source: Harmonizome dataset HMDB Metabolites of Enzymes
Set type: metabolite
Association: protein-metabolite associations by manual literature curation
Measurement: association by literature curation

Genes (34):
CETP, CD36, APOB, LIPE, LIPG, LIPF, SLC27A1, MGLL, LIPA, MTTP, DGAT2, APOA1, APOA4, APOA5, MOGAT2, PLB1, PNLIPRP2, PNLIP, APOE, APOC3, PNLIPRP1, PNPLA4, LPL, CES1, P4HB,
MOGAT1, LIPC, CPT1B, MOGAT3, DGAT1, CPT1A, PNPLA3, CEL, CPT2

Link: http://www.hmdb.ca/metabolites/HMDB48936
